Organism: Homo sapiens
Source: ChEA3 tissue library, skin
Content: genes co-expressed with the factor in samples of this tissue

Co-expressed genes (300):
RP11-583F2.6, KB-1042C11.1, SLC22A10, HIGD1B, OR7E13P, HMGB3P17, PGBD1, C1QTNF3-AMACR, COX7BP2, RP11-472I20.6, OR7E104P, RAB41, CTD-3148I10.9, AC009950.1, RP11-397J20.1, COX19, SNX27, RP11-1099M24.8, RP11-476B13.2, GPAT2, TPM3P2, NCBP2, CYCSP11, ANKRD65, KIAA2013,
SNX18P10, BOLA3P3, AC009238.6, RPL13AP20, KPTN, TSC2, TEX261, AC079907.1, RIMKLBP2, PBK, HSP90AB4P, TSACC, PEX16, RP11-452J6.2, CIMAP1A, HSPB1P1, BCKDHB, ALDH9A1, AC002543.2, CHRNG, RP11-303G3.6, CDR2, BLZF2P, RP11-540B6.2, KRT18P33,
MTCO2P11, B3GALNT1P1, SNX18P25, XYLT2, C3orf86P, IFFO1, RP11-536P16.5, RP11-98J23.2, NEIL3, CERS2, RP3-405J10.2, PRDM15, ICAM3, ASF1B, DNAJB11, SNRPBP1, MEN1, OR6M1, RPL23AP20, GPKOW, PRELID3A, MDP1, PSMC4, RP11-134F2.8, AJAP1,
ZNF23, RP11-760D2.10, AC009263.2, YY1AP1, KIAA0753, WDR77, B9D2, DHX16, MZT1, RP11-271C24.3, EBLN2, WDR18, IL23A, DPCD, MRPS11, MRPL9, RP11-332O19.2, RP11-810D13.1, STX8P1, UQCC5, SEPTIN14P12, RP11-231C14.4, UBE2G2, METTL4, KAT2A,
RPL7P14, RP11-449H3.2, MRPL34, UBE2F, CTD-3074O7.11, OVCA2, RP1-95L4.3, DDX39A, HNRNPA1P35, AC018638.1, TAS2R64P, PSMC3, CALM2P2, CH17-258A22.4, NFATC2IP, MT1HL1, MRPS5, JCAD, RP11-290P14.2, MDH2, RP11-640N20.1, RP11-143H17.1, ZNF44, TXN2, RFC4,
NBPF14, MRPL54, LRRC10, FTHL18P, PRUNE1, ZC3HC1, RP11-760D2.7, TAX1BP3, RANGRF, AC138645.2, LAMTOR2, RHOA, TK1, HDAC7, HIP1, RTL8A, BDKRB1, CCT7, FAHD2A, EEF1AKMT1, XPNPEP1, ZNF821, PEX2, RNF38, PHF23,
RP5-1028K7.3, OR7E26P, IKZF4, EMC3-AS1, NOSIP, GABBR1, FIP1L1, JPT1, P3H4, AC009977.1, NPR2, OXLD1, TMEM256-PLSCR3, CLCN5, MAD2L1BP, DNAJA1P6, CNTN3, PMM1, SQLE, SARNP, GOLGA8IP, TRMT1L, RP11-57C13.5, AP2M1, KRT19P3,
CICP12, RBM8B, RP11-347J14.4, MRPL4, AMPD2, TCEA2, SAXO5, GMPPB, CDK7, CTC-559E9.9, AC090505.5, GFRA3, KCNG1, MRPL53P1, TP53I3, GTPBP6, CISD3, GAR1, ZNF17, PELO, ABCD4, RXYLT1, CSRNP2, TPST2, PAX6,
RNF5, AC010547.9, SAMD1, PSMB6, SLC1A5, TIMM17B, TRAPPC1, RHEB, CKAP4, NOXRED1, EIF2B4, DNTTIP1, TMEM256, LDOC1, RPL7L1P11, TVP23CP1, CTD-2540L5.9, RP11-405A12.1, ZFP91-CNTF, NAIF1, SCTR, ZNF444, DDX11L2, PSMA4, SSBP1,
UBE2SP2, HOXC5, STX5, AK1, RP11-166B2.1, PSMD2, MIOX, ACY1, DDIAS, RP11-480G7.2, DYNLRB1, BAX, RPL30P11, ABCC6P2, ADHFE1, P3H3, MON1A, PAN3, DENND1A, ZNF213, PCID2, NHP2, MCAT, SF3B4, ELP5,
AKIRIN2, MRPL37, CCDC124, AC027612.6, LARP6, TSR3, AP4B1, NDUFA7, MLF2, SEC61B, DCTN2, PAGR1, CTD-2369P2.12, PIGL, ADRM1, SEM1, MVB12A, ERI3, RBM15B, GRPEL1, CCDC92, MRPL52, ZNF777, CWC27, CDKN3,
DDX41, SUMO3, FBXL14, COPS6, PFKP, DDX54, HOXA4, EBP, CCDC86, CH17-39B16.1, AP2S1, DMRT1, CH17-39B16.5, GARIN5A, UBA7, OSCP1, TBCB, CYB5R2, PLIN3, FJX1, ADAMTS6, TVP23BP1, FBXW9, CDC26, BANF1

Transcription factor: PITX2 (paired like homeodomain 2)
